ACA codon-amino acid adaptor activity
Candida albicans SC5314, Gene Ontology annotations

A triplet codon-amino acid adaptor activity that recognizes an ACA codon.

Identifier: GO:0033439
Parent terms: is a triplet codon-amino acid adaptor activity
Aspect: molecular function
Evidence codes: ISM sequence model; ISS sequence or structural similarity

Genes annotated directly (4):
- tT(UGU)1 (tRNA-Thr): enables, ISM PMID:9023104
- tT(UGU)2 (tRNA-Thr): enables, ISM PMID:9023104
- tT(UGU)4mt: enables, ISM PMID:9023104; ISS PMID:15449175
- tT(UGU)3mt: enables, ISM PMID:9023104; ISS PMID:15449175
